# Protein Synthesis: Glutamic Acid

Organism: Mus musculus
Source: PathWhiz, Enrichment Map gene sets
Note: members projected from human orthologs

Genes (36):
Eprs1 Rack1 Rpl11 Rpl13a Rpl17 Rpl18 Rpl18a Rpl19 Rpl22 Rpl23 Rpl24 Rpl26 Rpl32 Rpl37 Rpl39 Rpl4 Rpl7 Rplp1 Rplp2 Rps10 Rps11 Rps14 Rps15a Rps16 Rps18
Rps19 Rps21 Rps25 Rps26 Rps27 Rps3 Rps4x Rps5 Rps7 Rps9 Rpsa

Identifier: PW112922
